negative regulation of canonical NF-kappaB signal transduction
Macaca mulatta, Gene Ontology annotations

Any process that stops, prevents, or reduces the frequency, rate or extent of a canonical NF-kappaB signaling cascade.

Identifier: GO:0043124
Synonyms: down regulation of I-kappaB kinase/NF-kappaB cascade; down-regulation of I-kappaB kinase/NF-kappaB cascade; downregulation of I-kappaB kinase/NF-kappaB cascade; inhibition of I-kappaB kinase/NF-kappaB cascade; negative regulation of I-kappaB kinase/NF-kappaB cascade; negative regulation of I-kappaB kinase/NF-kappaB signaling
Parent terms: is a regulation of canonical NF-kappaB signal transduction; is a negative regulation of intracellular signal transduction
Regulates: negatively regulates canonical NF-kappaB signal transduction
Aspect: biological process
Evidence codes: IBA biological aspect of ancestor; IEA electronic annotation; ISS sequence or structural similarity

Genes annotated directly (9):
- ADIPOQ (adiponectin, C1Q and collagen domain containing): involved in, IEA; ISS
- ESR1 (estrogen receptor 1): involved in, IEA; ISS
- NFKBIL1 (NFKB inhibitor like 1): involved in, IEA; IBA
- NLRC3 (NLR family CARD domain containing 3): involved in, IEA; IBA
- NLRX1 (NLR family member X1): involved in, IBA
- SIVA1 (SIVA1 apoptosis inducing factor): involved in, IBA
- STAT1 (signal transducer and activator of transcription 1): involved in, IEA; ISS
- STK4 (serine/threonine kinase 4): involved in, ISS
- TNFAIP3 (TNF alpha induced protein 3): involved in, IEA; IBA

Genes annotated directly: involved in, IEA (53):
- ANXA4 (annexin A4)
- ARRB1 (arrestin beta 1)
- ARRB2 (arrestin beta 2)
- AZI2 (5-azacytidine induced 2)
- CACTIN (cactin, spliceosome C complex subunit)
- CASP8 (caspase 8)
- CCDC22 (coiled-coil domain containing 22)
- CD200 (CD200 molecule)
- CHRNA7 (cholinergic receptor nicotinic alpha 7 subunit)
- CYLD (CYLD lysine 63 deubiquitinase)
- DAB2IP (DAB2 interacting protein)
- FAF1 (Fas associated factor 1)
- FBXO7 (F-box protein 7)
- IRAK1 (interleukin 1 receptor associated kinase 1)
- IRAK2 (interleukin 1 receptor associated kinase 2)
- IRAK3 (interleukin 1 receptor associated kinase 3)
- ITCH (itchy E3 ubiquitin protein ligase)
- KLF4 (KLF transcription factor 4)
- NFKBIE (NFKB inhibitor epsilon)
- NKIRAS1 (NFKB inhibitor interacting Ras like 1)
- NKIRAS2 (NFKB inhibitor interacting Ras like 2)
- NLRC5 (NLR family CARD domain containing 5)
- NLRP6 (NLR family pyrin domain containing 6)
- NR1D1 (nuclear receptor subfamily 1 group D member 1)
- NR1H4 (nuclear receptor subfamily 1 group H member 4)
- PIAS4 (protein inhibitor of activated STAT 4)
- PPM1A (protein phosphatase, Mg2+/Mn2+ dependent 1A)
- PPM1B (protein phosphatase, Mg2+/Mn2+ dependent 1B)
- PPP2CB (protein phosphatase 2 catalytic subunit beta)
- PRMT2 (protein arginine methyltransferase 2)
- PYCARD (PYD and CARD domain containing)
- RBX1 (ring-box 1)
- RHOH (ras homolog family member H)
- RIOK3 (RIO kinase 3)
- RIPK1 (receptor interacting serine/threonine kinase 1)
- RORA (RAR related orphan receptor A)
- RPP21 (ribonuclease P subunit p21)
- SIRT1 (sirtuin 1)
- SNIP1 (Smad nuclear interacting protein 1)
- SPI1 (Spi-1 proto-oncogene)
- TANK (TRAF family member associated NFKB activator)
- TAX1BP1 (Tax1 binding protein 1)
- TGFBR3 (transforming growth factor beta receptor 3)
- TLE1 (TLE family member 1, transcriptional corepressor)
- TMC8 (transmembrane channel like 8)
- TNIP3 (TNFAIP3 interacting protein 3)
- TREM2 (triggering receptor expressed on myeloid cells 2)
- TRIM28 (tripartite motif containing 28)
- TRIM40 (tripartite motif containing 40)
- USP10 (ubiquitin specific peptidase 10)
- USP20 (ubiquitin specific peptidase 20)
- ZC3H12A (zinc finger CCCH-type containing 12A)
- ZMYND11 (zinc finger MYND-type containing 11)

Genes annotated directly: involved in, IBA; IEA (7):
- MAPKBP1 (mitogen-activated protein kinase binding protein 1)
- NFKBIA (NFKB inhibitor alpha)
- NLRP12 (NLR family pyrin domain containing 12)
- OTUD7B (OTU deubiquitinase 7B)
- PRMT2IP (PRMT2 interacting protein)
- TNIP1 (TNFAIP3 interacting protein 1)
- TRIM59 (tripartite motif containing 59)
